Compound: ravoxertinib
Species: Homo sapiens
Database: Probes & Drugs

Targets (15):
- AAK1 (AP2 associated kinase 1): biochemical pActivity 6.4
- ACVR1 (activin A receptor type 1): biochemical pActivity 5.23
- BMP2K (BMP2 inducible kinase): biochemical pActivity 5.53
- CAMK1G (calcium/calmodulin dependent protein kinase IG): biochemical pActivity 6.93
- CDK13 (cyclin dependent kinase 13): biochemical pActivity 5.24
- GAK (cyclin G associated kinase): biochemical pActivity 4.57
- GRK2 (G protein-coupled receptor kinase 2): biochemical pActivity 4.75
- GSK3A (glycogen synthase kinase 3 alpha): biochemical pActivity 5.66
- GSK3B (glycogen synthase kinase 3 beta): biochemical pActivity 6.22
- MAPK1 (mitogen-activated protein kinase 1): inhibitor, modulator; biochemical pActivity 8.16; cellular pActivity 6.96
- MAPK3 (mitogen-activated protein kinase 3): inhibitor, modulator; biochemical pActivity 8.35; drug target
- MAPK6 (mitogen-activated protein kinase 6): biochemical pActivity 4.54; cellular pActivity 4.63
- MET (MET proto-oncogene, receptor tyrosine kinase): biochemical pActivity 6.42
- PDGFRB (platelet derived growth factor receptor beta): biochemical pActivity 5.4
- TAOK1 (TAO kinase 1): biochemical pActivity 6.64
